Relations of Homo sapiens CAV3 in curated interaction databases, through Pathway Commons

CAV3 interacts with ADRB2 (IntAct/BioGRID) [PMID 21362625, 28298427]; ANKRD13C (IntAct/BioGRID) [PMID 28514442, 33961781]; AP1S2 (IntAct/BioGRID) [PMID 28514442, 33961781]; CAV1 (IntAct/BioGRID) [PMID 28514442, 33961781]; CAVIN1 (IntAct/BioGRID) [PMID 19726876, 28514442, 33961781]; CAVIN3 (IntAct) [PMID 19262564]; CENPT (IntAct/BioGRID) [PMID 28514442, 33961781]; CEP95 (IntAct/BioGRID) [PMID 28514442, 33961781]; CFAP410 (IntAct/BioGRID) [PMID 28514442]; CUL7 (BioGRID) [PMID 31343991]; DAG1 (BioGRID/HPRD) [PMID 10988290]; DMWD (BioGRID) [PMID 33961781]; DYSF (BioGRID/HPRD) [PMID 11532985]; EGFR (BioGRID/HPRD) [PMID 9374534]; ENDOD1 (IntAct/BioGRID) [PMID 28514442, 33961781]; GNAS (HPRD) [PMID 7797570]; GOLM1 (IntAct) [PMID 27569582]; GTSE1 (IntAct/BioGRID) [PMID 28514442, 33961781]; INSR (HPRD) [PMID 9756945]; JPH2 (BioGRID/HPRD) [PMID 15541368]; KCNH2 (BioGRID) [PMID 22879586]; KCNJ12 (BioGRID) [PMID 29326130]; KCNJ2 (BioGRID) [PMID 29326130]; KCNJ4 (BioGRID) [PMID 29326130]; KCNMA1 (BioGRID) [PMID 15703204].
CAV3 interacts with KIF1B (IntAct/BioGRID) [PMID 28514442, 33961781]; MAP7D3 (IntAct/BioGRID) [PMID 28514442, 33961781]; MARK2 (IntAct/BioGRID) [PMID 28514442]; MCM10 (IntAct/BioGRID) [PMID 28514442, 33961781]; MIS18A (IntAct/BioGRID) [PMID 28514442, 33961781]; MIS18BP1 (IntAct/BioGRID) [PMID 28514442, 33961781]; NEDD4L (BioGRID) [PMID 22879586]; NFRKB (IntAct/BioGRID) [PMID 28514442, 33961781]; NOS1 (HPRD) [PMID 9353265]; OIP5 (IntAct/BioGRID) [PMID 28514442]; PBX3 (IntAct/BioGRID) [PMID 32296183]; PCBP1 (IntAct/BioGRID) [PMID 21988832]; PDGFRA (BioGRID) [PMID 10066366]; PDGFRB (BioGRID) [PMID 10066366]; PFKM (BioGRID/HPRD) [PMID 9252390]; PTGES3 (IntAct/BioGRID) [PMID 21988832]; RABL3 (BioGRID) [PMID 33961781]; RAI14 (IntAct/BioGRID) [PMID 28514442, 33961781]; RBFA (IntAct/BioGRID) [PMID 32296183]; REEP1 (IntAct/BioGRID) [PMID 28514442, 33961781]; REEP2 (IntAct/BioGRID) [PMID 28514442, 33961781]; REEP4 (IntAct/BioGRID) [PMID 28514442, 33961781]; RYR1 (BioGRID) [PMID 23071107]; SARM1 (IntAct/BioGRID) [PMID 28514442, 33961781]; SBDS (IntAct/BioGRID) [PMID 28514442, 33961781].
CAV3 interacts with SCN5A (BioGRID) [PMID 17060380]; SENP1 (BioGRID) [PMID 21362625]; SHTN1 (IntAct/BioGRID) [PMID 28514442, 33961781]; SLC22A11 (HPRD) [PMID 18985008]; SLC8A1 (BioGRID/HPRD) [PMID 11821059]; SNX3 (IntAct/BioGRID) [PMID 28514442, 33961781]; SPRY2 (BioGRID) [PMID 33961781]; SUN2 (IntAct/BioGRID) [PMID 28514442, 33961781]; TBC1D2B (IntAct/BioGRID) [PMID 28514442, 33961781]; TM2D3 (IntAct/BioGRID) [PMID 28514442]; TOM1L1 (IntAct/BioGRID) [PMID 28514442, 33961781]; TRIM72 (BioGRID) [PMID 27810898, 36337049]; TULP3 (IntAct/BioGRID) [PMID 28514442, 33961781]; UBB (IntAct/BioGRID) [PMID 28514442, 33961781]; UBD (BioGRID) [PMID 36152057]; YIPF3 (IntAct/BioGRID) [PMID 28514442, 33961781].
CAV3 is in a complex with DAG1 (CORUM) [PMID 10988290].